positive regulation of protein localization
Homo sapiens, Harmonizome dataset GO Biological Process Annotations 2025

Link: http://amigo.geneontology.org/amigo/term/GO:1903829
Set type: biological process
Association: gene-biological process associations from curated gene annotations
Measurement: association by literature curation

Genes (103):
ABCA7 AKT1 AMOTL2 BICD1 BMP4 CARD10 CCDC88A CDK1 CDK5RAP3 CDK9 CDKN2A CENPQ CEP120 CEP135 CEP250 CEP295 CORO2B CPAP CREBBP CROCC CTNND1 DDRGK1 DRC4 DSG2 DSG3
DTX3L EDN1 EIF2AK3 EIF4G1 ENTR1 FERMT2 FYN FZR1 GNL3 GNL3L GPD1L GPR137B GSK3B HSP90AB1 INS IPO7 JAK1 KAT7 LAMTOR1 LAMTOR5 LIMK2 MAPT MARK4 MEAK7 METAP1
NECAB2 NEDD9 NGFR NLGN2 NUMA1 NUP62 ORMDL3 PARD6A PARK7 PARP9 PDZK1 PECAM1 PIK3CA PKP1 PKP3 PLK1 PML PPP3CB PRKAA1 PRKAA2 PRKN PROC PTP4A3 PYHIN1 RANGRF
REXO2 RIC3 RTN4 SESN2 SIRT6 SLC5A3 SNCA SNX33 STX3 STX4 SYT12 TCF7L2 TESK1 TFRC TGFB1 TM9SF4 TMEM35A TNF TRAPPC12 TREM2 TTF2 TYK2 TYROBP VPS35 VRK1
WNT5A WWTR1 YAP1
